# Norman-Roberts syndrome

Organism: Mus musculus
Source: Rat Genome Database disease ontology annotations
Evidence codes: IMP mutant phenotype; ISO sequence orthology

A lissencephaly that has material basis in homozygous mutation in the gene encoding reelin (RELN) on chromosome 7q22.

Genes annotated directly (1):
- Reln (reelin): IMP PMID:28123028; ISO from CTD; ISO from OMIM; 1 more

Identifier: DOID:0060902
Synonyms: LIS2; lissencephaly 2; lissencephaly 2 (Norman-Roberts type); lissencephaly syndrome, Norman-Roberts type; Norman-Roberts lissencephaly syndrome
Parent terms: is a lissencephaly; is a autosomal recessive disease; is a syndrome
